Organism: Escherichia coli K-12
Source: Gene Ontology annotations
Aspect: biological process
Evidence codes: IDA direct assay; IMP mutant phenotype

Genes annotated directly (3):
- ndh (NADH:quinone oxidoreductase II): acts upstream of or within, IMP PMID:16759635; IMP PMID:21390523
- yebY (DUF2511 domain-containing protein YebY): involved in, IDA PMID:34822841
- yobA (copper-binding protein): involved in, IDA PMID:34822841

Further genes annotated to more specific terms (4):
- cusA
- cusB
- cusC
- cusF

GO term: copper ion homeostasis
Any process involved in the maintenance of an internal steady state of copper ions within an organism or cell.
Identifier: GO:0055070
Parent terms: is a monoatomic cation homeostasis; is a inorganic ion homeostasis
Child terms with annotated genes: intracellular copper ion homeostasis (4)
